PMC2963103__F1
Homo sapiens, Harmonizome dataset PFOCR Pathway Figure Associations 2023

Normal biology of the VHL-HIF axis in the setting of (A) normoxia and (B) hypoxia (Pathway Figure Optical Character Recognition, )

Study: PMC2963103
Link: https://pfocr.wikipathways.org/figures/PMC2963103__F1.html
Set type: pathway

Genes (8):
EGFR, MAPKAPK3, VHL, BNIP3, TGFA, MTOR, MAPKAPK2, EPO
